GO term: peptidyl-glutamate ADP-deribosylation
Species: Sus scrofa
Database: Gene Ontology annotations
Description: The removal of ADP-ribose from ADP-ribosylglutamate.
Identifier: GO:0140291
Parent terms: is a protein de-ADP-ribosylation
Aspect: biological process
Evidence codes: IEA electronic annotation

Genes annotated directly (3):
- MACROD1 (mono-ADP ribosylhydrolase 1): involved in, IEA
- MACROD2 (mono-ADP ribosylhydrolase 2): involved in, IEA
- OARD1 (O-acyl-ADP-ribose deacylase 1): involved in, IEA
